# decreased seminal vesicle weight

Organism: Mus musculus
Source: Mouse Genome Informatics, Mammalian Phenotype annotations of single-gene genotypes

reduction in the weight of one or both of the two folded, sac shaped, glands that is a diverticulum of the ductus deferens

Genes whose perturbation gives this phenotype (47):
- repro50: repro50/repro50
- repro51: repro51/repro51
- Gprc6a (G protein-coupled receptor, family C, group 6, member A): Gprc6a<tm1Ldq>/Gprc6a<tm1Ldq> PMID:19050760
- Stx2 (syntaxin 2): Stx2<repro34>/Stx2<repro34>
- Fshr (follicle stimulating hormone receptor): Fshr<tm1Saco>/Fshr<tm1Saco> PMID:10775161
- repro31: repro31/repro31
- Gata4 (GATA binding protein 4): Gata4<tm1.1Jmol>/Gata4<tm1.1Jmol> PMID:30793514
- repro48: repro48/repro48
- Plag1 (pleiomorphic adenoma gene 1): Plag1<tm1Wjmv>/Plag1<tm1Wjmv> PMID:15606491
- repro52: repro52/repro52
- repro46: repro46/repro46
- Ccdc62 (coiled-coil domain containing 62): Ccdc62<repro29>/Ccdc62<repro29>
- repro28: repro28/repro28
- Six6 (sine oculis-related homeobox 6): Six6<tm1Rsd>/Six6<tm1Rsd> PMID:21228153
- Cdkn1a (cyclin dependent kinase inhibitor 1A): Cdkn1a<tm1Tyj>/Cdkn1a<tm1Tyj> PMID:16014817
- Ccdc157 (coiled-coil domain containing 157): Ccdc157<em1Ymxi>/Ccdc157<em1Ymxi> PMID:38509755
- Ar (androgen receptor): Ar<tm1Reb>/Y PMID:14701682; Ar<tm1Fcl>/Y PMID:17360365
- Hsd17b3 (hydroxysteroid (17-beta) dehydrogenase 3): Hsd17b3<tm1.2Mpo>/Hsd17b3<tm1.2Mpo> PMID:32190925
- Lhcgr (luteinizing hormone/choriogonadotropin receptor): Lhcgr<tm1Zmlei>/Lhcgr<tm1Zmlei> PMID:11145749
- Slc72a1 (solute carrier family 71 member 1): Mfsd14a<tm1Coll>/Mfsd14a<tm1Coll> PMID:27107036
- repro33: repro33/repro33
- Kctd13 (potassium channel tetramerisation domain containing 13): Kctd13<em1Djla>/Kctd13<em1Djla> PMID:36196997
- Vgf (VGF nerve growth factor inducible): Vgf<tm1Srjs>/Vgf<tm1Srjs> PMID:10433265
- Whrn (whirlin): Whrn<wi>/Whrn<wi> PMID:5538400
- repro19: repro19/repro19
- Nr5a2 (nuclear receptor subfamily 5, group A, member 2): Nr5a2<tm1Auw>/Nr5a2<+> PMID:17289919
- Lep (leptin): Lep<ob>/Lep<ob> PMID:12000791
- Bcl2l2 (BCL2-like 2): Bcl2l2<Gt(ROSA)41Sor>/Bcl2l2<Gt(ROSA)41Sor> PMID:9500547; Bcl2l2<Gt(ROSA)41Sor>/Bcl2l2<Gt(ROSA)41Sor> PMID:11420255
- Vip (vasoactive intestinal polypeptide): Vip<tm1Clw>/Vip<tm1Clw> PMID:17592029
- Kiss1r (KISS1 receptor): Kiss1r<Gt1Stei>/Kiss1r<Gt1Stei> PMID:17699664; Kiss1r<tm1.1Lex>/Kiss1r<tm1.1Lex> PMID:22067321
- repro54: repro54/repro54
- repro36: repro36/repro36
- Akap9 (A kinase anchor protein 9): Akap9<repro12>/Akap9<repro12>
- Pth2 (parathyroid hormone 2): Pth2<tm1Vlcg>/Pth2<tm1Vlcg> PMID:18483145
- repro49: repro49/repro49
- Rnf212 (ring finger protein 212): Rnf212<repro57>/Rnf212<repro57>
- Fkbp4 (FK506 binding protein 4): Fkbp4<tm1Shou>/Fkbp4<tm1Shou> PMID:17142810
- Ghr (growth hormone receptor): Ghr<tm1Jjk>/Ghr<tm1Jjk> PMID:10067829
- Bco2 (beta-carotene oxygenase 2): Bco2<tm1Dnp>/Bco2<tm1Dnp> PMID:20962153
- Mark2 (MAP/microtubule affinity regulating kinase 2): Mark2<Gt(pSABetageo)38Bss>/Mark2<Gt(pSABetageo)38Bss> PMID:10491259
- repro47: repro47/repro47
- Ahr (aryl-hydrocarbon receptor): Ahr<tm1Bra>/Ahr<tm1Bra> PMID:12151645
- Hmga2 (high mobility group AT-hook 2): Hmga2<em1Sson>/Hmga2<em1Sson> PMID:34878116
- Psap (prosaposin): Psap<tm1Suz>/Psap<tm1Suz> PMID:11105903
- repro30: repro30/repro30
- repro53: repro53/repro53
- Prl (prolactin): Prl<tm1Hmn>/Prl<tm1Hmn> PMID:9724019

Identifier: MP:0004910
Synonyms: decreased seminal gland weight; reduced seminal gland weight; reduced seminal vesicle weight
Parent terms: is a small seminal vesicle; is a abnormal seminal vesicle weight
